# synaptic membrane

Organism: Homo sapiens
Source: Harmonizome dataset GO Cellular Component Annotations 2025
Set type: cellular component
Association: gene-cellular component associations from curated gene annotations
Measurement: association by literature curation

A specialized area of membrane on either the presynaptic or the postsynaptic side of a synapse, the junction between a nerve fiber of one neuron and another neuron or muscle fiber or glial cell. (Gene Ontology, GO_0097060)

Genes (42):
GPHN, SYNJ1, RIMS4, SLITRK3, SRPX2, NLGN1, DLG1, SYDE1, SHISA6, PDE2A, GABRA6, GPER1, TMEM240, ADAM10, AKAP9, GABRB2, NLGN4X, LLGL1, GABRA1, GRIN2A, GPRIN1, MTMR2, SHISA7, SYDE2, HIP1R,
GABRG2, NLGN4Y, PALM, ATP2B4, SHISA8, GABRB3, CORIN, GRIN2B, ITGA3, GRIA1, DAGLA, FLRT3, NLGN2, LRRTM1, LRRTM2, SHISA9, APP

Link: http://amigo.geneontology.org/amigo/term/GO:0097060
